Organism: Mus musculus
Source: Enrichr library MGI Mammalian Phenotype 2017
Set type: genes associated with a phenotype

Genes (24):
- Abcg5 (ATP binding cassette subfamily G member 5)
- Alms1 (ALMS1, centrosome and basal body associated)
- Amacr (alpha-methylacyl-CoA racemase)
- Apob (apolipoprotein B)
- Apoc1 (apolipoprotein C-I)
- Apoc2 (apolipoprotein C2)
- Apoe (apolipoprotein E)
- Scp2 (sterol carrier protein 2, liver)
- Cyp27a1 (cytochrome P450, family 27, subfamily a, polypeptide 1)
- Dhcr24 (24-dehydrocholesterol reductase)
- Hsd11b1 (hydroxysteroid 11-beta dehydrogenase 1)
- Klb (klotho beta)
- Ldlr (low density lipoprotein receptor)
- Lep (leptin)
- Lepr (leptin receptor)
- Lipc (lipase C, hepatic type)
- Gck (glucokinase)
- Mttp (microsomal triglyceride transfer protein)
- Oca2 (oculocutaneous albinism II)
- Pemt (phosphatidylethanolamine N-methyltransferase)
- Pla2g15 (phospholipase A2, group XV)
- Pltp (phospholipid transfer protein)
- Rock2 (Rho-associated coiled-coil containing protein kinase 2)
- Tlr2 (toll-like receptor 2)

Set: MP:0000180 abnormal circulating cholesterol level
